microRNA set: NONMMUG010243
Species: Mus musculus
Database: miEAA, NPInter mature

microRNAs (1):
mmu-miR-5624-3p
